Organism: Homo sapiens
Source: Human Protein Atlas (part 2 of 2)

Genes, continued:
- ISY1: (tissue enriched, 9108830.2 Intensity)
- IVD: (tissue enhanced, 254693044.6 Intensity)
- IYD (iodotyrosine deiodinase): (group enriched, 7585660.7 Intensity)
- JMJD8: (group enriched, 780783.6 Intensity)
- KCNH2: (group enriched, 12501.7 Intensity)
- KCNJ16: (group enriched, 91310.9 Intensity)
- KHK: (group enriched, 368999345.7 Intensity)
- KIAA2013: (tissue enriched, 4777696.4 Intensity)
- KLHDC7A: (tissue enriched, 649136.3 Intensity)
- KMO: (tissue enriched, 19187797.0 Intensity)
- KNTC1: (tissue enriched, 2508361.6 Intensity)
- KYNU: (tissue enriched, 32613303.3 Intensity)
- LAP3: (tissue enhanced, 480241322.6 Intensity)
- LCTL: (tissue enriched, 195665.2 Intensity)
- LDHD: (tissue enhanced, 82433459.6 Intensity)
- LECT2: (group enriched, 563448.7 Intensity)
- LEPR: (tissue enriched, 472457.4 Intensity)
- LILRB2: (group enriched, 282034.3 Intensity)
- LIPC: (tissue enriched, 332868.3 Intensity)
- LPA: (group enriched, 4071962.4 Intensity)
- LPCAT3: (tissue enhanced, 3589284.1 Intensity)
- LPGAT1: (group enriched, 899054.4 Intensity)
- LRIG3: (tissue enriched, 1044808.7 Intensity)
- LRRC28: (group enriched, 4079.0 Intensity)
- LRRC3: (tissue enriched, 9758.2 Intensity)
- LSS: (tissue enriched, 112630763.7 Intensity)
- LURAP1L: (group enriched, 586769.5 Intensity)
- LYRM1: (group enriched, 1790851.2 Intensity)
- LYRM2: (tissue enhanced, 405113.0 Intensity)
- LYSMD3: (group enriched, 391225.9 Intensity)
- MAOB: (tissue enhanced, 222040959.4 Intensity)
- MAP3K2: (group enriched, 173208.1 Intensity)
- MARVELD2: (tissue enriched, 29125.3 Intensity)
- MAT1A: (tissue enriched, 195887834.0 Intensity)
- MBL2: (tissue enriched, 18529899.4 Intensity)
- MBNL3: (tissue enriched, 3524.5 Intensity)
- MCFD2 (multiple coagulation factor deficiency 2, ER cargo receptor complex subunit): (tissue enhanced, 92510392.1 Intensity)
- MCL1: (group enriched, 140930.8 Intensity)
- MET: (group enriched, 110974.2 Intensity)
- METTL13: (tissue enhanced, 10976833.4 Intensity)
- METTL2A: (tissue enriched, 12253.8 Intensity)
- MFSD8: (tissue enriched, 214638.4 Intensity)
- MGRN1: (group enriched, 135375.4 Intensity)
- MGST1: (group enriched, 1935626.0 Intensity)
- MGST2: (tissue enriched, 27262090.9 Intensity)
- MID1IP1: (tissue enriched, 1151667.5 Intensity)
- MISP3: (group enriched, 2779969.6 Intensity)
- MIX23: (group enriched, 24332773.5 Intensity)
- MKKS: (tissue enriched, 4140.5 Intensity)
- MKLN1: (group enriched, 515107.1 Intensity)
- MLX: (tissue enriched, 905703.8 Intensity)
- MLXIPL (MLX interacting protein like): (tissue enriched, 1696968.3 Intensity)
- MMAA: (tissue enhanced, 13171883.8 Intensity)
- MMAB: (tissue enhanced, 21280610.3 Intensity)
- MMACHC: (group enriched, 20271.6 Intensity)
- MMP15: (group enriched, 8091837.9 Intensity)
- MMUT: (tissue enriched, 225467995.6 Intensity)
- MOCOS: (tissue enriched, 15123928.3 Intensity)
- MPC1: (tissue enhanced, 7952385.3 Intensity)
- MPC2: (tissue enhanced, 6213546.3 Intensity)
- MPST: (tissue enhanced, 488931502.2 Intensity)
- MPZL2: (tissue enriched, 3197674.9 Intensity)
- MRPL52: (tissue enriched, 6808137.1 Intensity)
- MSMO1: (tissue enhanced, 670133.8 Intensity)
- MSRB1: (tissue enhanced, 1250528.1 Intensity)
- MTARC1: (tissue enhanced, 2677195.1 Intensity)
- MTARC2 (mitochondrial amidoxime reducing component 2): (tissue enriched, 82445006.3 Intensity)
- MTCP1: (group enriched, 11304.6 Intensity)
- MTFR1: (group enriched, 442316.9 Intensity)
- MTHFD1: (tissue enriched, 1182020187.0 Intensity)
- MTHFS: (group enriched, 21064296.4 Intensity)
- MTRF1: (tissue enriched, 5366749.6 Intensity)
- MTTP: (group enriched, 394438716.7 Intensity)
- MTUS1: (group enriched, 664688.8 Intensity)
- MUC15: (group enriched, 900005.6 Intensity)
- MVB12B: (tissue enriched, 10278124.9 Intensity)
- MVD: (tissue enhanced, 27937603.7 Intensity)
- MVK (mevalonate kinase): (tissue enriched, 26495077.6 Intensity)
- MYO5C: (tissue enriched, 117096841.9 Intensity)
- MYO7A: (group enriched, 365056.3 Intensity)
- MZT2A: (tissue enriched, 8227317.3 Intensity)
- NADK2: (tissue enriched, 203811842.1 Intensity)
- NAGS: (tissue enriched, 9179593.1 Intensity)
- NAPRT: (tissue enhanced, 151801080.4 Intensity)
- NAT2: (group enriched, 449753.7 Intensity)
- NAT8: (tissue enriched, 6640640.0 Intensity)
- NELFCD: (group enriched, 5032510.8 Intensity)
- NGRN: (group enriched, 158214.8 Intensity)
- NHLRC1: (group enriched, 823002.4 Intensity)
- NHSL1: (tissue enhanced, 33897.3 Intensity)
- NIPSNAP1: (tissue enhanced, 80340585.6 Intensity)
- NIT2: (group enriched, 386396537.3 Intensity)
- NLN: (tissue enhanced, 22417212.5 Intensity)
- NNMT: (tissue enriched, 92855584.1 Intensity)
- NOS1AP: (tissue enhanced, 15839184.5 Intensity)
- NOXA1: (group enriched, 547905.9 Intensity)
- NSDHL: (tissue enhanced, 18831300.6 Intensity)
- NSUN6: (tissue enhanced, 432880.0 Intensity)
- NUDT6: (group enriched, 5913282.9 Intensity)
- NUDT7: (tissue enriched, 28157.2 Intensity)
- NUDT8: (tissue enhanced, 1468514.6 Intensity)
- NUP160: (tissue enriched, 14404549.7 Intensity)
- NUPR1: (group enriched, 8072.2 Intensity)
- OIT3: (group enriched, 513873.7 Intensity)
- OMA1: (group enriched, 26027111.0 Intensity)
- OPLAH: (tissue enhanced, 103426948.1 Intensity)
- OR2M2: (tissue enriched, 5904.1 Intensity)
- OTC: (group enriched, 177699778.9 Intensity)
- OXLD1: (tissue enhanced, 3567821.8 Intensity)
- OXNAD1: (group enriched, 425836.5 Intensity)
- P4HA2: (group enriched, 2293096.0 Intensity)
- P4HTM: (tissue enriched, 3627543.6 Intensity)
- PAFAH2: (group enriched, 755213.1 Intensity)
- PAGE5: (tissue enriched, 297285.5 Intensity)
- PAH: (tissue enriched, 129427127.4 Intensity)
- PAICS: (tissue enhanced, 60263354.7 Intensity)
- PAOX: (tissue enriched, 77664.5 Intensity)
- PAPSS2: (tissue enhanced, 18648204.3 Intensity)
- PAQR9: (tissue enriched, 338624.5 Intensity)
- PBLD: (group enriched, 276322309.2 Intensity)
- PC: (tissue enriched, 427880240.8 Intensity)
- PCBD1: (tissue enhanced, 1521541164.9 Intensity)
- PCDH10: (group enriched, 4129949.7 Intensity)
- PCK2 (phosphoenolpyruvate carboxykinase 2, mitochondrial): (tissue enriched, 1376508032.4 Intensity)
- PCTP (phosphatidylcholine transfer protein): (tissue enhanced, 11007584.1 Intensity)
- PCYT2: (tissue enhanced, 61753843.9 Intensity)
- PDCD11: (group enriched, 13020033.5 Intensity)
- PDE3B: (tissue enriched, 350748.1 Intensity)
- PDE6A: (tissue enriched, 859975.4 Intensity)
- PDE8A: (group enriched, 1296135.9 Intensity)
- PDSS2: (group enriched, 624170.8 Intensity)
- PECR: (tissue enriched, 34176187.6 Intensity)
- PERCC1: (group enriched, 14790.2 Intensity)
- PEX10: (tissue enriched, 4869.9 Intensity)
- PEX11A: (tissue enriched, 146490.6 Intensity)
- PEX11G: (tissue enriched, 1459307.4 Intensity)
- PEX13: (tissue enriched, 914953.8 Intensity)
- PEX16: (group enriched, 355694.4 Intensity)
- PEX19: (tissue enhanced, 46768884.5 Intensity)
- PFKFB1: (group enriched, 3749206.0 Intensity)
- PGCKA1: (tissue enriched, 16293.8 Intensity)
- PGM1: (tissue enhanced, 1545832833.5 Intensity)
- PGR: (group enriched, 5730051.2 Intensity)
- PGRMC1: (tissue enhanced, 506021021.1 Intensity)
- PHKA2: (tissue enriched, 18462648.6 Intensity)
- PHKG2: (tissue enhanced, 8973529.1 Intensity)
- PHYH: (group enriched, 38692287.3 Intensity)
- PIPOX: (tissue enhanced, 66560047.1 Intensity)
- PKLR: (tissue enriched, 542422717.4 Intensity)
- PLA2G12B (phospholipase A2 group XIIB): (tissue enriched, 2487537.8 Intensity)
- PLA2G15: (tissue enhanced, 53450557.2 Intensity)
- PLAAT3: (group enriched, 1936329.5 Intensity)
- PLIN2 (perilipin 2): (group enriched, 8746375.9 Intensity)
- PLPP6: (group enriched, 968192.9 Intensity)
- PLXNB1 (plexin B1): (group enriched, 3008445.6 Intensity)
- PNPLA3: (tissue enriched, 203566.7 Intensity)
- PNPO: (tissue enhanced, 289761711.8 Intensity)
- POLG2: (tissue enriched, 31455218.9 Intensity)
- POLR3F: (tissue enhanced, 857143.4 Intensity)
- POR: (tissue enriched, 235266190.5 Intensity)
- PPP1R16A: (group enriched, 49722.8 Intensity)
- PPP1R3B: (tissue enriched, 433849.3 Intensity)
- PPP1R3C: (tissue enriched, 2143089.1 Intensity)
- PPP4R3A: (group enriched, 5907398.4 Intensity)
- PRAP1: (group enriched, 4234296.9 Intensity)
- PRB2: (tissue enriched, 77377503.3 Intensity)
- PRICKLE3 (prickle planar cell polarity protein 3): (group enriched, 7911019.7 Intensity)
- PRKAB2: (group enriched, 8640428.0 Intensity)
- PRKACG: (tissue enriched, 147070.1 Intensity)
- PRODH2: (group enriched, 7299802.5 Intensity)
- PROSER2: (tissue enriched, 3725280.4 Intensity)
- PROX1 (prospero homeobox 1): (group enriched, 180521.9 Intensity)
- PRXL2A: (group enriched, 31415725.4 Intensity)
- PSEN2: (group enriched, 671705.0 Intensity)
- PSME4: (group enriched, 479554.2 Intensity)
- PSMG4: (tissue enhanced, 917753.6 Intensity)
- PTDSS2: (group enriched, 633925.0 Intensity)
- PTGR1: (tissue enhanced, 6024300398.2 Intensity)
- PTK2B: (group enriched, 36544546.1 Intensity)
- PTMS: (group enriched, 209273560.3 Intensity)
- PTPRM: (tissue enhanced, 28478445.4 Intensity)
- PTPRS (protein tyrosine phosphatase receptor type S): (tissue enhanced, 11812813.7 Intensity)
- PTRH2: (group enriched, 641929.2 Intensity)
- PTS: (tissue enhanced, 8273144.6 Intensity)
- PTTG1IP: (group enriched, 1399801.5 Intensity)
- PUM2: (tissue enriched, 10651055.2 Intensity)
- PXMP2: (tissue enriched, 12160706.1 Intensity)
- PYGL: (tissue enriched, 4150730183.8 Intensity)
- QPRT: (group enriched, 209449365.5 Intensity)
- RAB20: (tissue enriched, 10559255.8 Intensity)
- RAB29: (tissue enriched, 7487358.0 Intensity)
- RAB6C: (tissue enhanced, 959952.1 Intensity)
- RAF1: (group enriched, 2350496.0 Intensity)
- RASGRF1 (Ras protein specific guanine nucleotide releasing factor 1): (group enriched, 18263795.6 Intensity)
- RBKS: (group enriched, 42744457.1 Intensity)
- RBP5: (group enriched, 5647461.4 Intensity)
- RDH10: (tissue enhanced, 2904760.6 Intensity)
- RDH11: (tissue enriched, 37873330.8 Intensity)
- RDH16: (tissue enriched, 122714249.7 Intensity)
- RDH5: (group enriched, 299290.6 Intensity)
- REEP6: (tissue enriched, 84127176.9 Intensity)
- RELN: (group enriched, 140492.3 Intensity)
- RETSAT: (tissue enhanced, 9304988.1 Intensity)
- RGN: (tissue enriched, 320332486.3 Intensity)
- RHBDF2: (group enriched, 1795004.5 Intensity)
- RIDA: (group enriched, 724845928.6 Intensity)
- RING1: (tissue enhanced, 5517895.7 Intensity)
- RIPK4 (receptor interacting serine/threonine kinase 4): (tissue enhanced, 29085.7 Intensity)
- RMDN2: (tissue enriched, 23099396.6 Intensity)
- RNF130: (group enriched, 11786.7 Intensity)
- RNF185: (group enriched, 495998.6 Intensity)
- RPP25L: (group enriched, 318753.1 Intensity)
- RRM2: (group enriched, 6978626.0 Intensity)
- RTP3: (tissue enriched, 37677.4 Intensity)
- SAR1B: (tissue enriched, 36760284.5 Intensity)
- SARDH: (group enriched, 285660740.0 Intensity)
- SAT2: (tissue enhanced, 45180597.5 Intensity)
- SAXO2: (group enriched, 1337952.4 Intensity)
- SAYSD1: (tissue enriched, 5340.0 Intensity)
- SCARB1: (tissue enriched, 13506252.7 Intensity)
- SCARB2: (group enriched, 142141485.4 Intensity)
- SCCPDH: (tissue enhanced, 79872388.5 Intensity)
- SCLY: (group enriched, 108464320.3 Intensity)
- SCN11A: (tissue enriched, 485723.2 Intensity)
- SCP2: (tissue enriched, 519773365.1 Intensity)
- SDC1: (group enriched, 22515687.9 Intensity)
- SDHAF1: (group enriched, 313946.8 Intensity)
- SDHAF4: (group enriched, 13003677.8 Intensity)
- SDHD: (tissue enhanced, 1019818.4 Intensity)
- SDS: (tissue enriched, 2802868.2 Intensity)
- SDSL: (tissue enhanced, 6836877.7 Intensity)
- SEC14L2: (tissue enriched, 110475104.7 Intensity)
- SEC14L4: (tissue enriched, 13109239.6 Intensity)
- SEC16B: (group enriched, 2729261.2 Intensity)
- SEL1L2: (tissue enriched, 81278.3 Intensity)
- SELENOI: (group enriched, 143684.9 Intensity)
- SEMA4C (semaphorin 4C): (group enriched, 21887.2 Intensity)
- SEMA4G: (group enriched, 477217.5 Intensity)
- SENP8: (tissue enhanced, 3118517.5 Intensity)
- SEPHS2: (group enriched, 30595153.9 Intensity)
- SEPSECS: (tissue enhanced, 6743319.8 Intensity)
- SERF2: (tissue enhanced, 2809819.2 Intensity)
- SERPINA11: (group enriched, 734246.2 Intensity)
- SESN2: (tissue enriched, 77936.5 Intensity)
- SFT2D3: (group enriched, 27598.1 Intensity)
- SFXN1: (tissue enhanced, 113758068.2 Intensity)
- SFXN5: (group enriched, 6528928.0 Intensity)
- SGK2: (tissue enriched, 14326.6 Intensity)
- SHFL: (tissue enhanced, 6278570.6 Intensity)
- SHISA8: (tissue enriched, 3017.1 Intensity)
- SHMT1: (tissue enriched, 803832634.2 Intensity)
- SHMT2: (tissue enriched, 219344534.7 Intensity)
- SHPK: (tissue enhanced, 64732967.5 Intensity)
- SHPRH: (group enriched, 2172583.3 Intensity)
- SIGLEC7: (group enriched, 814221.3 Intensity)
- SIGMAR1: (tissue enriched, 16460524.3 Intensity)
- SIKE1 (suppressor of IKBKE 1): (group enriched, 2654158.4 Intensity)
- SIL1: (tissue enriched, 1941024.4 Intensity)
- SLAIN2: (group enriched, 1879863.3 Intensity)
- SLC10A1: (tissue enriched, 19568.8 Intensity)
- SLC10A5: (tissue enriched, 13591.0 Intensity)
- SLC13A5: (group enriched, 646778.6 Intensity)
- SLC16A1: (tissue enhanced, 41042996.2 Intensity)
- SLC16A2: (tissue enriched, 8279150.3 Intensity)
- SLC16A7: (tissue enhanced, 3852988.1 Intensity)
- SLC19A3: (tissue enriched, 87978.1 Intensity)
- SLC22A1: (tissue enriched, 23328847.5 Intensity)
- SLC22A7: (tissue enriched, 2548025.6 Intensity)
- SLC22A9: (tissue enriched, 6012375.6 Intensity)
- SLC23A1 (solute carrier family 23 member 1): (group enriched, 3264193.7 Intensity)
- SLC25A1: (tissue enriched, 199609444.9 Intensity)
- SLC25A10: (group enriched, 30898796.9 Intensity)
- SLC25A13: (tissue enriched, 111140701.2 Intensity)
- SLC25A15: (tissue enriched, 6124720.6 Intensity)
- SLC25A16: (tissue enriched, 143226.5 Intensity)
- SLC25A20: (tissue enhanced, 106917499.3 Intensity)
- SLC25A42 (solute carrier family 25 member 42): (tissue enhanced, 135418.1 Intensity)
- SLC26A1: (tissue enriched, 5310730.4 Intensity)
- SLC27A2: (tissue enriched, 78835920.6 Intensity)
- SLC27A5: (group enriched, 81842804.1 Intensity)
- SLC28A1: (group enriched, 251277.3 Intensity)
- SLC2A2: (tissue enriched, 218468742.6 Intensity)
- SLC2A8: (group enriched, 280300.2 Intensity)
- SLC2A9: (tissue enriched, 813281.2 Intensity)
- SLC30A10: (tissue enriched, 574036.2 Intensity)
- SLC31A1: (group enriched, 145908.2 Intensity)
- SLC38A3: (tissue enriched, 5010501.9 Intensity)
- SLC39A1: (tissue enriched, 5234.9 Intensity)
- SLC39A11 (solute carrier family 39 member 11): (tissue enhanced, 3593937.6 Intensity)
- SLC39A14: (tissue enhanced, 21699462.8 Intensity)
- SLC39A5: (tissue enriched, 2545347.6 Intensity)
- SLC46A3: (group enriched, 945575.2 Intensity)
- SLC47A1: (group enriched, 470396.9 Intensity)
- SLC66A2: (group enriched, 207843.2 Intensity)
- SLC6A12: (tissue enriched, 3639473.5 Intensity)
- SLC6A20: (tissue enriched, 6116.7 Intensity)
- SLC7A2: (tissue enriched, 263040.7 Intensity)
- SLC9B2: (tissue enriched, 132562.6 Intensity)
- SLCO1B1: (tissue enriched, 14652400.5 Intensity)
- SLCO1B3: (tissue enriched, 9580879.5 Intensity)
- SLCO2B1: (group enriched, 2385222.7 Intensity)
- SLFN11: (group enriched, 205331.5 Intensity)
- SMIM1: (tissue enhanced, 3023589.8 Intensity)
- SMLR1: (tissue enriched, 971393.0 Intensity)
- SMOC1: (group enriched, 1078304.6 Intensity)
- SMURF1: (tissue enhanced, 1233738.3 Intensity)
- SOCS7: (tissue enriched, 303874.4 Intensity)
- SOD1: (tissue enhanced, 3661543590.7 Intensity)
- SORD: (tissue enriched, 2050517527.5 Intensity)
- SPIRE1: (group enriched, 1280505.5 Intensity)
- SPRYD4: (tissue enhanced, 70995271.2 Intensity)
- SPTBN5: (tissue enriched, 15827.9 Intensity)
- SQLE: (group enriched, 1221806.7 Intensity)
- SRD5A2 (steroid 5 alpha-reductase 2): (tissue enriched, 358495.2 Intensity)
- SREBF1: (tissue enriched, 14506.5 Intensity)
- SREBF2: (group enriched, 14747.8 Intensity)
- ST3GAL3: (tissue enriched, 30736.8 Intensity)
- ST3GAL6: (group enriched, 260894.1 Intensity)
- ST6GAL1: (group enriched, 4208594.7 Intensity)
- STARD10: (tissue enhanced, 34953721.2 Intensity)
- STARD5: (group enriched, 1310776.2 Intensity)
- STBD1: (tissue enriched, 132052353.2 Intensity)
- STEAP3: (group enriched, 22795126.7 Intensity)
- STK40: (tissue enriched, 18476.9 Intensity)
- STOML3: (group enriched, 46740.2 Intensity)
- SUGCT: (group enriched, 8784488.0 Intensity)
- SULT1A1: (tissue enriched, 220064194.5 Intensity)
- SULT1A2: (tissue enriched, 7412141.2 Intensity)
- SULT1B1: (tissue enhanced, 17360518.6 Intensity)
- SULT1E1: (tissue enriched, 19314675.3 Intensity)
- SULT2A1: (tissue enriched, 327949791.7 Intensity)
- SUOX: (group enriched, 103903955.7 Intensity)
- SYBU (syntabulin): (group enriched, 3511560.3 Intensity)
- TAOK1: (group enriched, 11009252.4 Intensity)
- TAT: (tissue enriched, 3833738.3 Intensity)
- TBC1D2: (group enriched, 2348266.3 Intensity)
- TDO2: (tissue enriched, 25548.9 Intensity)
- TEK: (group enriched, 47187.6 Intensity)
- TFR2: (tissue enriched, 12853178.9 Intensity)
- TGM4: (tissue enriched, 40303.1 Intensity)
- THBS3: (tissue enhanced, 7435817.3 Intensity)
- THEM6: (tissue enhanced, 8401829.8 Intensity)
- THNSL1 (threonine synthase like 1): (tissue enhanced, 13458557.3 Intensity)
- THNSL2 (threonine synthase like 2): (group enriched, 117578.4 Intensity)
- THRSP: (tissue enriched, 2720213.6 Intensity)
- TIMM17B: (tissue enhanced, 71930.7 Intensity)
- TKFC: (tissue enriched, 1006129258.4 Intensity)
- TLCD4: (group enriched, 383920.4 Intensity)
- TLE6: (tissue enriched, 6396.4 Intensity)
- TLR10: (tissue enriched, 512385.4 Intensity)
- TM7SF2: (group enriched, 3951877.1 Intensity)
- TMBIM6: (tissue enhanced, 2518875.6 Intensity)
- TMCC1: (group enriched, 1548990.6 Intensity)
- TMEM120A: (group enriched, 563991.2 Intensity)
- TMEM135: (tissue enriched, 1894278.7 Intensity)
- TMEM160: (tissue enhanced, 1190573.5 Intensity)
- TMEM176B: (group enriched, 590065.7 Intensity)
- TMEM184C: (tissue enhanced, 302528.9 Intensity)
- TMEM205: (tissue enhanced, 28656603.0 Intensity)
- TMEM230: (tissue enriched, 1531451.5 Intensity)
- TMEM238: (group enriched, 564650.7 Intensity)
- TMEM53: (tissue enriched, 13789.8 Intensity)
- TMEM70: (group enriched, 2165843.8 Intensity)
- TMEM82: (tissue enriched, 21830.8 Intensity)
- TMEM86A: (group enriched, 14014.4 Intensity)
- TMEM9: (group enriched, 1157526.2 Intensity)
- TMPRSS6: (tissue enriched, 316185.1 Intensity)
- TMT1A (thiol methyltransferase 1A): (group enriched, 34343372.5 Intensity)
- TMT1B: (tissue enriched, 24903877.3 Intensity)
- TOMM7: (tissue enriched, 19501398.8 Intensity)
- TOR1AIP2: (group enriched, 50457402.2 Intensity)
- TPP2: (tissue enhanced, 147686434.5 Intensity)
- TPPP2: (tissue enriched, 54836.4 Intensity)
- TRIM14: (group enriched, 4247843.3 Intensity)
- TRIM69: (tissue enriched, 46650.0 Intensity)
- TRUB2: (tissue enriched, 14835.1 Intensity)
- TST: (tissue enriched, 460896001.9 Intensity)
- TTC14: (tissue enriched, 1322338.3 Intensity)
- TTC17 (tetratricopeptide repeat domain 17): (group enriched, 806476.0 Intensity)
- TTC36: (group enriched, 24597408.5 Intensity)
- TTC38: (group enriched, 336905447.6 Intensity)
- TTPA: (tissue enriched, 8013093.9 Intensity)
- TTPAL: (group enriched, 3677186.6 Intensity)
- TUBE1: (tissue enriched, 6013.0 Intensity)
- TXLNG: (tissue enriched, 6342149.9 Intensity)
- TXNRD2: (tissue enhanced, 35331060.8 Intensity)
- UBXN8: (tissue enriched, 3817.6 Intensity)
- UGDH (UDP-glucose 6-dehydrogenase): (group enriched, 905368662.6 Intensity)
- UGP2: (tissue enriched, 1464857857.9 Intensity)
- UGT1A1: (tissue enriched, 23203977.4 Intensity)
- UGT1A3: (tissue enriched, 1199663.0 Intensity)
- UGT1A4: (tissue enriched, 37167368.9 Intensity)
- UGT1A6: (tissue enriched, 129748927.6 Intensity)
- UGT1A9: (tissue enriched, 13296053.6 Intensity)
- UGT2B10: (group enriched, 41810540.5 Intensity)
- UGT2B11: (tissue enriched, 28366.0 Intensity)
- UGT2B15 (UDP glucuronosyltransferase family 2 member B15): (tissue enriched, 31162895.9 Intensity)
- UGT2B4: (tissue enriched, 83227242.6 Intensity)
- UGT2B7: (tissue enriched, 242258487.4 Intensity)
- UGT3A1 (UDP glycosyltransferase family 3 member A1): (tissue enriched, 647346.6 Intensity)
- UNC13A: (tissue enriched, 40225483.6 Intensity)
- UNC93B1: (tissue enhanced, 3667293.0 Intensity)
- UNG: (tissue enhanced, 1266635.8 Intensity)
- UPB1: (tissue enriched, 430153800.4 Intensity)
- UROC1: (tissue enriched, 150716777.7 Intensity)
- USP21: (tissue enriched, 657811.1 Intensity)
- USP4: (tissue enhanced, 9512845.6 Intensity)
- VNN1 (vanin 1): (group enriched, 42322540.1 Intensity)
- VWA5B1: (tissue enhanced, 1625276.4 Intensity)
- WWOX: (tissue enhanced, 3098119.0 Intensity)
- WWP1: (group enriched, 196740.7 Intensity)
- XDH: (group enriched, 90669545.7 Intensity)
- XYLB: (group enriched, 15502806.6 Intensity)
- YTHDC2: (tissue enhanced, 5652039.7 Intensity)
- ZAR1: (tissue enriched, 1254133.1 Intensity)
- ZBED11: (tissue enriched, 174074.9 Intensity)
- ZFP36L2: (tissue enhanced, 11130803.4 Intensity)
- ZNF214: (tissue enriched, 360703.9 Intensity)
- ZNF607: (tissue enriched, 2053960.7 Intensity)
- ZNF726: (tissue enriched, 229275.0 Intensity)
- ZSWIM5 (zinc finger SWIM-type containing 5): (tissue enriched, 976548.0 Intensity)

Gene class: Elevated expression in liver (tissue (protein))
